# negative regulation of horizontal cell localization

Organism: Gallus gallus
Source: Gene Ontology annotations
Aspect: biological process
Evidence codes: IMP mutant phenotype

Any process that stops, prevents or reduces the frequency, rate or extent of horizontal cell localization.

Genes annotated directly (1):
- FST (follistatin): involved in, IMP (occurs in inner nuclear layer of retina) PMID:16872597

Identifier: GO:1902873
Synonyms: down regulation of horizontal cell localisation; down regulation of horizontal cell localization; down regulation of horizontal cell positioning; down regulation of laminar positioning of retinal horizontal cell; down regulation of retinal horizontal cell positioning; down-regulation of horizontal cell localisation
Parent terms: is a negative regulation of cellular process; is a regulation of horizontal cell localization
Regulates: negatively regulates horizontal cell localization
